Gene set: regulation of postsynaptic neurotransmitter receptor activity
Species: Homo sapiens
Database: Harmonizome dataset SynGO Synaptic Gene Annotations
Set type: biological term
Association: gene-biological terms associations from curated gene annotations
Measurement: association by literature curation

Genes (22):
AKAP9 BEGAIN CACNG4 CACNG5 CACNG7 CHRNA5 CNIH4 DLGAP2 HOMER1 HOMER3 LRP8 NETO1 NETO2 NOTCH1 NPTX1 NPTX2 NPTXR NRXN2 SHISA6 SHISA7 SHISA9 SRC
